OLQVR
Caenorhabditis elegans, Alliance of Genome Resources curated wild-type expression

Quadrant outer labial neuron

Identifier: WBbt:0004431
Parent terms: is a head neuron; is a OLQ; part of anterior ganglion (post); part of OL quadrant ventral right sensillum

Genes expressed here (67):
- sra-35 (Serpentine Receptor, class T): (Nematoda Life Stage, in situ reporter) PMID:29293491
- atat-2 (Alpha-tubulin N-acetyltransferase 2): (Nematoda Life Stage, in situ reporter) PMID:21068373
- ceh-21 (Homeobox protein ceh-21): (L4 larva Ce, in situ reporter) PMID:32814896
- ttll-11 (Tubulin polyglutamylase ttll-11): (Nematoda Life Stage, in situ reporter) PMID:29129530
- nphp-2 (ANK_REP_REGION domain-containing protein): (Nematoda Life Stage, in situ reporter) PMID:25501555
- npr-2 (G-protein coupled receptors family 1 profile domain-containing protein): (Nematoda Life Stage, in situ reporter) PMID:25527285
- osm-5 (Intraflagellar transport protein 88 homolog): (Nematoda Life Stage, immunohistochemistry) PMID:11290289; (Nematoda Life Stage, in situ reporter) PMID:11290289
- ocr-2 (Ion transport domain-containing protein): (Nematoda Life Stage, in situ reporter) PMID:33378642
- lin-41 (Protein lin-41): (Nematoda Life Stage, expression assay) PMID:35622497
- npr-1 (Neuropeptide receptor npr-1): (Nematoda Life Stage, in situ reporter) PMID:12410311
- che-13 (Intraflagellar transport protein che-13): (Nematoda Life Stage, in situ reporter) PMID:12651157
- tbb-4 (Tubulin beta-4 chain): (Nematoda Life Stage, in situ reporter) PMID:20421600
- arl-13 (ADP-ribosylation factor-like protein 13B): (Nematoda Life Stage, in situ reporter) PMID:15314642
- zfh-2 (Zinc Finger and Homeobox;Zinc finger homeobox protein 4;Zinc finger protein): (L4 larva Ce, expression assay) PMID:32814896
- ceh-82 (Homeobox domain-containing protein): (L4 larva Ce, in situ reporter) PMID:32814896
- ceh-58 (Homeobox domain-containing protein): (L4 larva Ce, expression assay) PMID:32814896
- ceh-48 (One cut domain family member): (L4 larva Ce, in situ reporter) PMID:32814896
- ceh-88 (Homeobox domain-containing protein): (L4 larva Ce, in situ reporter) PMID:32814896
- clc-6 (Clc-like protein): (Nematoda Life Stage, in situ reporter) PMID:15693946
- ceh-18 (Homeobox protein ceh-18;POU domain protein): (L4 larva Ce, in situ reporter) PMID:32814896
- unc-5 (Netrin receptor unc-5): (Nematoda Life Stage, in situ reporter) PMID:10631179
- eat-20 (Abnormal pharyngeal pumping eat-20): (Nematoda Life Stage, in situ reporter) PMID:10655217
- nsy-7 (Transcription factor nsy-7): (L4 larva Ce, in situ reporter) PMID:32814896
- flp-12 (FMRF-Like Peptide): (Nematoda Life Stage, in situ reporter) PMID:33378642
- ceh-41 (Homeobox domain-containing protein): (L4 larva Ce, in situ reporter) PMID:32814896
- dyrb-1 (Dynein light chain roadblock): (Nematoda Life Stage, in situ reporter) PMID:21695221
- tba-9 (Tubulin alpha chain): (Nematoda Life Stage, in situ reporter) PMID:20421600
- ceh-74 (Homeobox domain-containing protein): (L4 larva Ce, in situ reporter) PMID:32814896
- pdfr-1 (Calcitonin receptor-like protein 1): (Nematoda Life Stage, in situ reporter) PMID:18390545
- exc-7 (RRM domain-containing protein): (newly molted young adult hermaphrodite Ce, expression assay) PMID:32550450
- dyla-1 (DYnein Light chain, Axonemal p28 type): (Nematoda Life Stage, in situ reporter) PMID:21695221
- tyra-3 (G-protein coupled receptors family 1 profile domain-containing protein): (Nematoda Life Stage, in situ reporter) PMID:21412235
- ceh-38 (Homeobox protein ceh-38;One cut domain family member): (L4 larva Ce, in situ reporter) PMID:32814896
- jbts-14 (Transmembrane protein 237 homolog): (Nematoda Life Stage, in situ reporter) PMID:15693946
- daf-7 (Dauer larva development regulatory growth factor daf-7): (Nematoda Life Stage, RNA in situ) PMID:25303524
- vab-3 (Paired box protein 6 homolog): (L4 larva Ce, in situ reporter) PMID:32814896
- nphp-1 (Nephrocystin-1-like protein): (Nematoda Life Stage, in situ reporter) PMID:15693946
- eat-4 (Major facilitator superfamily (MFS) profile domain-containing protein;putative vesicular glutamate transporter eat-4): (Nematoda Life Stage, in situ reporter) PMID:9870947; (Nematoda Life Stage, in situ reporter) PMID:24243022; 1 more
- sax-3 (Protein sax-3): (Nematoda Life Stage, in situ reporter) PMID:33378642; (Nematoda Life Stage, in situ reporter) PMID:9458046
- goa-1 (Guanine nucleotide-binding protein G(o) subunit alpha): (Nematoda Life Stage, in situ reporter) PMID:7886454
- C33A12.4 (TFIP11): (Nematoda Life Stage, in situ reporter) PMID:15693946
- arl-6 (ADP-ribosylation factor-like protein 6): (Nematoda Life Stage, in situ reporter) PMID:15314642
- egl-43 (Zinc finger protein egl-43): (Nematoda Life Stage, immunohistochemistry) PMID:10049362
- osm-6 (Intraflagellar transport protein 52 C-terminal domain-containing protein): (Nematoda Life Stage, in situ reporter) PMID:9475731
- efhc-1 (DM10 domain-containing protein): (Nematoda Life Stage, expression assay) PMID:30810526; (Nematoda Life Stage, in situ reporter) PMID:27193298; 1 more
- ceh-39 (Homeobox protein ceh-39): (L4 larva Ce, in situ reporter) PMID:32814896
- ocr-4 (Ion transport domain-containing protein): (Nematoda Life Stage, in situ reporter) PMID:27731314; (Nematoda Life Stage, in situ reporter) PMID:12160748
- bbs-5 (BBSome complex member bbs-5): (Nematoda Life Stage, in situ reporter) PMID:15137946
- unc-103 (Cyclic nucleotide-binding domain-containing protein;Potassium voltage-gated channel unc-103): (Nematoda Life Stage, in situ reporter) PMID:16399684
- ceh-89 (Homeodomain-only protein): (L4 larva Ce, expression assay) PMID:32814896
- trpa-1 (Ion transport domain-containing protein;Transient receptor potential cation channel subfamily A member 1 homolog): (Nematoda Life Stage, in situ reporter) PMID:17450139
- nphp-4 (uncharacterized protein): (Nematoda Life Stage, in situ reporter) PMID:15693946
- acc-2 (Acetylcholine-gated chloride channel subunit acc-2): (Nematoda Life Stage, in situ reporter) PMID:33378642
- sox-3 (Transcription factor sox-3): (Nematoda Life Stage, RNA in situ) PMID:26153233
- klp-6 (Kinesin-like protein): (Nematoda Life Stage, in situ reporter) PMID:33378642
- mapk-15 (Mitogen-activated protein kinase 15): (Nematoda Life Stage, in situ reporter) PMID:28745435; (Nematoda Life Stage, in situ reporter) PMID:29301909
- ceh-100 (Homeobox domain-containing protein): (L4 larva Ce, expression assay) PMID:32814896
- osm-9 (Ion transport domain-containing protein): (Nematoda Life Stage, in situ reporter) PMID:33378642; (Nematoda Life Stage, in situ reporter) PMID:9334401; 1 more
- srg-5 (Serpentine receptor class gamma-5): (Nematoda Life Stage, in situ reporter) PMID:29293491
- dhc-3 (Dynein Heavy Chain): (Nematoda Life Stage, in situ reporter) PMID:33378642; (Nematoda Life Stage, in situ reporter) PMID:21695221
- dylt-2 (Tctex1 domain-containing protein 2): (Nematoda Life Stage, in situ reporter) PMID:15790967
- tub-1 (Tubby protein homolog 1): (Nematoda Life Stage, in situ reporter) PMID:15790967
- ceh-30 (Homeobox protein ceh-30): (L4 larva Ce, in situ reporter) PMID:32814896
- ceh-44 (Homeobox protein cut-like ceh-44): (L4 larva Ce, expression assay) PMID:32814896
- trp-4 (Ion transport domain-containing protein): (Nematoda Life Stage, in situ reporter) PMID:33378642
- che-2 (WD_REPEATS_REGION domain-containing protein): (Nematoda Life Stage, in situ reporter) PMID:10518500
- pcrg-1 (Parkin coregulated gene protein homolog): (Nematoda Life Stage, in situ reporter) PMID:27193298
